protein sequestering activity
Drosophila melanogaster, Gene Ontology annotations

Binding to a protein to prevent it from interacting with other partners or to inhibit its localization to the area of the cell or complex where it is active.

Identifier: GO:0140311
Parent terms: is a molecular sequestering activity
Aspect: molecular function
Evidence codes: IBA biological aspect of ancestor; IDA direct assay; IMP mutant phenotype; IPI physical interaction; ISS sequence or structural similarity

Genes annotated directly (16):
- asRNA:CR11538 (antisense RNA:CR11538): enables, IPI with Dif, dl (has input dl; has input Dif; part of negative regulation of Toll signaling pathway) PMID:34576280; IPI with Rel (has input Rel; part of negative regulation of peptidoglycan recognition protein signaling pathway) PMID:37956726
- cact (cactus): enables, IMP (has input Dif; has input dl; part of negative regulation of canonical NF-kappaB signal transduction; occurs in cytosol) PMID:7479760; IBA
- Cdk12 (Cyclin-dependent kinase 12): enables, IDA (has input UniProtKB:P68831) PMID:39601580
- CG14105 (uncharacterized protein): enables, ISS
- CG9044 (uncharacterized protein): enables, IBA
- comm (commissureless): enables, IDA (has input robo1) PMID:14550530
- Drep1 (DNA fragmentation factor-related protein 1): enables, IPI with Drep4 PMID:35236824
- edl (ETS-domain lacking): enables, IDA (has input aop; has input pnt) PMID:11357138
- ex (expanded): enables, IPI with yki (has input yki) PMID:19289086; IPI with yki, Ptp61F (has input yki; part of positive regulation of hippo signaling) PMID:36384105; IBA
- hid (head involution defective): enables, IDA (has input Diap1; part of positive regulation of apoptotic process) PMID:15107838
- jub (Ajuba LIM protein): enables, IPI with wts PMID:24995985
- Pax (Paxillin): enables, IDA (has input yki; occurs in cytosol) PMID:39794306; IBA
- Psi (P-element somatic inhibitor): enables, IPI with snRNP-U1-70K PMID:15990112
- Ptp61F (Protein tyrosine phosphatase 61F): enables, IPI with ex, yki (has input yki; part of positive regulation of hippo signaling) PMID:36384105
- sog (short gastrulation): enables, IDA (has input dpp; part of negative regulation of BMP signaling pathway) PMID:12925593
- TER94 (Transitional endoplasmic reticulum 94): enables, IPI with Mer (has input Mer; part of negative regulation of hippo signaling; occurs in cytosol) PMID:38710747
